Set: MP_ABNORMAL_MELANOGENESIS
Species: Mus musculus
Database: MSigDB 2026.2.Mm, Mammalian Phenotype Ontology
Description: anomaly in the biosynthetic pathway of melanin formation in cells
Exact source: MP:0005077

Members (6):
- a (nonagouti)
- Bace2 (beta-site APP-cleaving enzyme 2)
- Bloc1s4 (biogenesis of lysosomal organelles complex-1, subunit 4, cappuccino)
- Mc1r (melanocortin 1 receptor)
- Rab38 (RAB38, member RAS oncogene family)
- Tyr (tyrosinase)
